ZNF736 (zinc finger protein 736)
Homo sapiens, ChEA3 tissue library, pancreas

Content: genes co-expressed with the factor in samples of this tissue

Co-expressed genes (300):
TBC1D32, USP33, RP11-47I22.4, C4orf17, EFCAB3, ATAD2B, SLC38A6, STK3, PACRGL, RP1-76C18.1, EPPIN, THAP12P7, INTU, PSMC1P2, MDN1, PSMC1P9, CD163, SPP2, ZSCAN30, HSP90AB4P, AC008565.1, MATN1, TFPI, TPRXL, THUMPD1,
RP11-536C10.3, UGT2A1, HMGB1P3, OR5H1, PCF11, HMGB1P19, RP3-405J10.2, CCDC150P1, CHD1, NSRP1P1, SLFN12L, MICC, RP11-307E17.11, GLRA2, PDCL3P6, DYNC2H1, RP11-164H5.1, RP11-102M11.1, AC004074.4, RP11-618N24.1, BCLAF3, RP11-749H20.3, EVI5, PSMC1P7, RUFY2,
ZNF536, TRIM22, HMGB1P24, RP11-631M6.2, RP11-656A10.1, RP11-400G3.3, BRWD1, RP11-618M23.1, RP11-16P20.2, AC140725.8, RP11-731D1.3, SUDS3P1, FAM228B, UPF3AP3, OR5AP1P, CTD-2262B20.1, DDX10P1, CCDC90B, CASP8AP2, XRCC2, RP6-166C19.14, MAB21L3, RP11-89B16.2, SENP5, EIF2S2P2,
RP11-83A24.1, FER, DEFB106A, VPS13B, ZNF525, FAM133CP, RP11-1360M22.10, PGM5P2, IGHVIII-13-1, FCRL5, FAM204BP, RP11-758N13.3, SFT2D2, NBPF12, RP11-401L13.4, AC006042.8, ZNF518A, RP11-17M15.4, LCLAT1, OR6K2, OR10AF1P, OR10A4, IQCF3, NBPF19, PHF20L1,
ADAM32, AP002962.1, KIF16B, ZNF417, IGKV3-31, AC073052.1, CXorf65, CTD-2179L22.1, ZNF471, HTN3, EIF2S2P3, BDP1, ZNF829, CEP295, RP11-103C3.2, RP11-492M19.3, ZNF611, OR11K2P, BCAS3, EFCAB6, ORC2, RP11-561G1.3, USP37, RP11-812E19.14, RP11-341A22.1,
DYNC2I1, RP5-998G20.1, CEP83, FABP7P2, ZNF224, ERCC5, NBPF9, RP11-434D2.9, ATG14, RP11-161H23.10, SLK, OFD1P12Y, PEAK1, REV1, RP11-361F19.1, CYP3A5, SNRPEP8, TRIM60P13, POLR3DP1, PIBF1, IGHVIII-2-1, CCDC66, ZMYM6, RB1CC1, STARD8,
TBC1D3G, KDM5A, AHCYP3, NEDD4, PRPF3, ZNF347, CCDC169, CTD-2613O8.1, RSPH6A, NCAPGP1, EEF1DP3, SPINK9, MIPOL1, CENPC, OGA, OR2J1, ANKRD36C, TPM3P9, ZFP30, TGS1, ZNF37BP, RP11-526A4.1, TMEM212, RP11-162G10.1, MMS22L,
DDX50P1, TSLIG2, FOXH1, NME7, MYLK3, RP5-1041C10.3, ZNF225, CEND1P1, AC008984.5, WFDC11, ADAMTSL3, GPR137C, ZNF236, IGHEP2, SMUG1P1, HTN1, RP11-1217F2.18, OR2T1, ZBTB37, IFT54, CEP350, NOM1, RIF1, SHPRH, HOXC9,
NIPA2P2, MACROD2, ZNF234, SULT1B1, RP11-471J7.1, ZNF439, ZNF101, CNTRL, GAPVD1, ZNF605, HMGN1P8, ZNF233, CDK13, CCDC191, IFT81, DST, GUSBP10, KPNA5, AC026150.6, AC008984.6, ATM, TCHP, ZNF674, RP6-29D12.2, KIAA0586,
CDCA4P4, PHF14, OR2T4, ZNF766, CFAP54, CTD-2583A14.11, DUXAP9, METTL2B, ZNF440, RP11-560B16.5, ZNF544, EDRF1, RP11-57K17.1, MGA, RP11-173M1.3, PERM1, NEMF, CEP162, CCDC171, MTR, POTEC, ASTN2, AFG2A, FBXO15, RP11-404J24.1,
NOL9, AC006499.5, OR11J2P, AC114973.1, ASB3, KB-288A10.17, GOLGA6L10, PHB1P19, ATP9B, RGS17P1, ZNF37A, ERICH1, CDK5RAP2, RP11-25C15.1, SLF2, ZNF814, SCAPER, NOPCHAP1, GRAMD4P3, RP11-861E21.3, RPAP2, RAD50, RP11-404F10.5, RP11-497H16.7, OR5BR1P,
ODF2L, DRC9, KIAA1328, CEP85L, RP11-255B23.1, SMC6, PTMAP1, INPP5B, CCDC7, MIS18BP1, VN1R70P, SLC25A16, ZNF621, CHD7, ZNF850, DUXAP6, FRK, VPS8, CEP192, CTAGE3P, EMC3-AS1, PGBD2, ANKRD36BP2, BP-2189O9.2, AC009120.3
